Organism: Mus musculus
Source: miEAA, miRPathDB GO Biological process mature

microRNAs (6):
mmu-miR-532-5p, mmu-miR-1946b, mmu-miR-3092-3p, mmu-miR-222-3p, mmu-miR-206-3p, mmu-miR-3080-3p

microRNA set: RNA catabolic process
